Organism: Schizosaccharomyces pombe
Source: PomBase single-locus phenotype annotations

Genes whose perturbation gives this phenotype (3):
- red1 (protein Red1): red1delta (deletion, microscopy) PMID:23980030; red1-delta196-245 (partial_amino_acid_deletion, Not assayed or wild type, microscopy) PMID:32012158
- iss10 (protein Iss10): iss10delta (deletion, microscopy) PMID:23980030
- rrp6 (exosome 3'-5' exoribonuclease subunit Rrp6): rrp6delta (deletion, microscopy) PMID:32012158

Further genes annotated to more specific terms (1):
sme2

Phenotype: abolished protein localization to nuclear exosome focus
A cell phenotype observed in the vegetative growth phase of the life cycle in which the localization of a protein to nuclear exosome foci does not occur. Nuclear exosome foci, also called Mmi1 nuclear foci, are small structures that form within the nucleus, and contain proteins involved in degrading meiosis-specific RNAs during the mitotic cell cycle, such as Mmi1, Iss10, and Red1.
Identifier: FYPO:0003042
Synonyms: abolished protein localisation to nuclear exosome focus; abolished protein localization to Mmi1 focus; abolished protein localization to Mmi1 nuclear focus; abolished protein localization to nuclear exosome focus during vegetative growth; protein localization to nuclear exosome focus abolished
Parent terms: is a abolished protein localization to nucleus during vegetative growth; is a abnormal protein localization to nuclear exosome focus
Child terms with annotated genes: abolished protein localization to nuclear exosome focus at sme2 locus (1)
